Organism: Mus musculus
Source: Mouse Genome Informatics, Mammalian Phenotype annotations of single-gene genotypes

Genes whose perturbation gives this phenotype (7):
- Nr1h3 (nuclear receptor subfamily 1, group H, member 3): Nr1h3<tm1.1Gstr>/Nr1h3<tm1.1Gstr> PMID:11238557
- Scarb1 (scavenger receptor class B, member 1): Scarb1<tm1Kri>/Scarb1<tm1Kri> PMID:25368174
- Npc1 (NPC intracellular cholesterol transporter 1): Npc1<m1N>/Npc1<m1N> PMID:11138930; Npc1<nmf164>/Npc1<nmf164> PMID:22048958; Npc1<m1N>/Npc1<m1N> PMID:12692847
- P2ry13 (purinergic receptor P2Y, G-protein coupled 13): P2ry13<tm1Loma>/P2ry13<tm1Loma> PMID:20830789
- Apoa1 (apolipoprotein A-I): Apoa1<tm1Unc>/Apoa1<tm1Unc> PMID:9684752
- Cav1 (caveolin 1, caveolae protein): Cav1<tm1Mls>/Cav1<tm1Mls> PMID:16603689
- Nr1h2 (nuclear receptor subfamily 1, group H, member 2): Nr1h2<tm1.1Gstr>/Nr1h2<tm1.1Gstr> PMID:11238557; Nr1h2<tm1.1Nph>/Nr1h2<tm1.1Nph> PMID:19996385

Phenotype: abnormal cellular cholesterol metabolism
impaired regulation of cellular cholesterol levels
Identifier: MP:0003191
Parent terms: is a abnormal cell physiology; is a abnormal lipid metabolism
